Diffuse leukoencephalopathy
Homo sapiens, Human Phenotype Ontology gene annotations

Identifier: HP:0006994
Parent terms: is a Leukoencephalopathy

Genes with this phenotype in their diseases (5):
- PIGA (phosphatidylinositol glycan anchor biosynthesis class A): multiple congenital anomalies-hypotonia-seizures syndrome 2 (OMIM:300868, 1/1)
- MPV17 (mitochondrial inner membrane protein MPV17): mitochondrial DNA depletion syndrome 6 (hepatocerebral type) (OMIM:256810, 2/6)
- RNU7-1 (RNA, U7 small nuclear 1): Aicardi-Goutieres syndrome 9 (OMIM:619487, 1/16)
- LIG3 (DNA ligase 3): mitochondrial DNA depletion syndrome 20 (mngie type) (OMIM:619780, 6/7)
- RRP12 (ribosomal RNA processing 12 homolog): Idiopathic Basal Ganglia Calcification 11 (OMIM:621452, 1/1)
